extrinsic component of plasma membrane
Homo sapiens, Harmonizome dataset COMPARTMENTS Text-mining Protein Localization Evidence Scores

The component of a plasma membrane consisting of gene products and protein complexes that are loosely bound to one of its surfaces, but not integrated into the hydrophobic region. (Gene Ontology, GO_0019897)

Set type: cellular component
Association: protein-cellular component associations from automated text-mining of biomedical literature
Measurement: association by text-mining

Genes (452):
CDH1, CTNNB1, SUCLG2, GNAQ, CTNND1, ADCY2, JUP, RGS4, CDH2, RGS2, GNB3, HBG2, CDH5, RGS3, RHO, RGS16, RGS14, RGS8, ARHGEF1, RGS12, CTNNA1, PDC, RIC8A, RGS5, GNAS,
GNB5, AKT1, RGS7, RGS6, RGS1, CDC42, GRK2, PLEK, ARHGEF12, SRC, CTNNA3, PLCB2, RGS19, AFDN, GPSM1, ARVCF, RAC1, CTNND2, RAC3, GNGT2, GNAI2, GNA11, ADRB2, PDCL, ARRB1,
RAC2, MCF2, RGS11, TJP1, RGS10, MBTPS1, HNF4A, FNDC1, NECTIN1, RGS18, HRAS, RIC8B, ARHGEF25, GNG2, PIK3CG, PKP4, APC, RACK1, GPSM3, VCL, RGS20, GNA15, RASA1, GNGT1, CTNNA2,
GNAZ, AXIN1, RASD1, ZHX2, CCDC88A, CDH6, GPR176, KCNJ3, S1PR2, RAP2B, RASD2, OCLN, GNA13, RGS17, IQGAP1, GNAT2, HGF, F2R, NGB, CDH11, EGFR, TMTC1, S1PR1, NUCB1, FZD2,
PLEKHG2, GNA12, LRPAP1, RAB1B, SAR1A, ARRB2, GNG5, MET, CDKN2A, RGS9, LGR4, ARF3, CDH9, GNB4, PKD1, NME2, JUN, GNAT1, PLCB1, S1PR4, FYN, PCDH12, SRF, ERBB2, SUCLG1,
CALM3, CALM2, CALM1, PIK3CB, WDR26, CHRM2, ADRA2A, EDN1, CDH13, CDH4, C5AR1, GNB1, GNAO1, ARHGAP1, PTH, PREX2, CHRM1, CTNNAL1, KNG1, CAV1, CDH15, GNG3, CCND1, DSP, CXCL12,
PTPN3, KCTD12, VEZT, LGR6, DSG3, GNRHR, CGB1, CCDC88C, ITCH, PRB1, SMO, INS, IGF1, ESAM, GPR68, KCNJ12, BTK, AGTR1, PLEKHA6, GRB2, LPAR2, NME3, EPCAM, PLCG1, WNT3A,
FZD1, GNAI3, NME4, RRAS2, ITK, GNG10, FRMPD1, PLCH1, PRKD1, CCR8, PLCB3, CD47, DNAJC14, ATP13A4, PIK3CA, DVL1, PLD2, MAPK8, CDH3, ZNF639, FPR1, ARF1, GSTA3, KCNJ5, S1PR5,
GSTA2, GSTA4, AKAP13, GSTA1, TRIM47, ARHGEF17, BMX, LEF1, CGA, AKAP10, MUC1, KCNH3, GNA14, CDH8, REM1, KRAS, HERC1, PTPN11, RGS22, GNAT3, KAZN, RAP1B, WNT1, NME1-NME2, LGR5,
ARF6, CYTH2, CSK, PAQR9, FOS, XIRP1, CD44, GJA1, CASR, TTC1, TP53, FLOT1, GIPC1, AXIN2, NPS, PTGS2, ADCY10, NEXN, MGAM, RSPO1, FGFR2, CLK2, NMB, PTPN12, PTEN,
TFF3, S1PR3, MYLK, IGF1R, CHRM3, DACT1, LYN, XIRP2, RAP2A, TXK, TMEM47, CDH18, GLCE, PTH1R, PIK3R6, EDNRA, TULP2, CDH7, PAFAH1B3, OPRM1, CCL13, PLCB4, ICAM1, RAP1A, PTPRD,
SCTR, CDH19, RAB8A, ACKR5, GPR4, EYA2, SAG, CDC123, CLDN14, NME1, GNG11, LHX4, PAK4, PLD1, GRP, TAS1R1, VEGFA, OR51E2, MDGA2, NGF, PLA2G1B, LIMA1, GIT2, PAQR6, SSX2IP,
CXCR2, NRAS, OPN5, CCR3, GRM5, HADHA, DRD2, NRG4, CDH10, TBXA2R, CXCR5, RASGRF1, CCR5, GIPC2, INSR, SCGB2A2, PHPT1, FN1, MMP2, PKP2, CHRNG, FZD6, PAK1, LCK, UBXN11,
KLRG1, MGAT3, SPHK1, RHEBL1, CCL1, CSF1, GRK1, RARRES2, GNAI1, CAV3, E2F8, PTK2B, STAT3, TRPM1, PKP3, CLDN9, DVL3, PTGER1, DSC2, KCNN4, PDGFRB, ADCYAP1, GPR6, RAB1A, CAPRIN2,
PDE3B, MMP9, NDUFB11, SSX4, SSX4B, PTPA, F2RL1, PGA3, PGA4, PTHLH, PSEN1, SYK, PAGE5, TMEM11, OXTR, NMBR, DSG2, TNK2, CNR1, TFF2, LRRTM2, MPDZ, ARHGEF3, TRAF3, MICOS13,
ICMT, TAC1, CXCL8, PIK3CD, MYL2, STMN2, KLHL2, DECR1, PCLAF, KSR1, TAS1R3, BCL2L11, NOL3, RAB3A, PTGER3, CACNA1B, PPP1R9B, GLP2R, KCNJ14, PTGIR, GABBR1, GLI1, CXCR1, PAQR3, LIPI,
CCR1, RAP1GAP, HADHB, RND1, NF1, RBPJL, ADCY5, SYNE1, ADGRG6, CFTR, MAPK3, RPS6KB1, GPSM2, PTGER4, CETN1, MIR27B, PLCH2, CCK, VNN2, TULP3, LTB4R, IRS1, KLRB1, WNT9B, ATF6B,
OPRL1, CREB1, FPR3, OPN4, PROKR2, RAPGEF3, TSHR, LCP1, ZP3, YES1, GRPR, RPS6, NME7, RAB3B, PSMC6, CXCL11, DDI1, TMED2, LCMT1, MAP2K1, ATN1, GLP1R, CAV2, SST, ADCY6,
SEMA3D, ARHGEF18
